Organism: Aspergillus nidulans FGSC A4
Source: Gene Ontology annotations
Aspect: cellular component
Evidence codes: IEA electronic annotation

Genes annotated directly (2):
- ANIA_01340 (polyadenylate-binding protein): is active in, IEA
- ANIA_07106 (ESCRT-II subunit protein SNF8): is active in, IEA

Further genes annotated to more specific terms (3):
ANIA_05802 ANIA_06681 ANIA_00874

GO term: nuclear body
Membraneless organelle present in the nucleoplasm and usually visible by confocal microscopy.
Identifier: GO:0016604
Parent terms: is a intracellular membraneless organelle; part of nucleoplasm
Child terms with annotated genes: cleavage body (2); nuclear ribonucleoprotein granule (2); nuclear exosome focus (2)
